GO term: RNA 7-methylguanosine cap binding
Species: Candida parapsilosis CDC317
Database: Gene Ontology annotations
Description: Binding to a 7-methylguanosine group added cotranscriptionally to the 5' end of RNA molecules transcribed by polymerase II.
Identifier: GO:0000340
Synonyms: RNA m7G cap binding
Parent terms: is a RNA cap binding
Aspect: molecular function
Evidence codes: IEA electronic annotation

Genes annotated directly (2):
- CPAR2_300400 (5'-(N(7)-methyl 5'-triphosphoguanosine)-(mRNA) diphosphatase): enables, IEA
- CPAR2_501970 (uncharacterized protein): enables, IEA
